TG(18:1(11Z)/18:3(6Z,9Z,12Z)/20:1(11Z))
Homo sapiens, Harmonizome dataset HMDB Metabolites of Enzymes

Link: http://www.hmdb.ca/metabolites/HMDB49410
Set type: metabolite
Association: protein-metabolite associations by manual literature curation
Measurement: association by literature curation

Genes (34):
CES1, LIPC, MOGAT1, CPT2, PLB1, PNLIP, DGAT2, APOA5, APOB, CD36, MOGAT3, APOA1, MTTP, PNPLA4, CETP, MGLL, LIPG, APOC3, LIPE, APOE, CPT1A, MOGAT2, DGAT1, P4HB, SLC27A1,
CEL, LIPF, CPT1B, PNLIPRP2, APOA4, LPL, PNLIPRP1, LIPA, PNPLA3
